# GOBP_ADENOSINE_METABOLIC_PROCESS

Organism: Homo sapiens
Source: MSigDB 2026.2.Hs, GO biological process

adenosine metabolic process

Members (8):
ACP3, ADA, ADA2, BLOC1S6, MAPDA, NT5C1A, NT5C1B, XDH

Exact source: GO:0046085
